Organism: Canis lupus familiaris
Source: Gene Ontology annotations
Aspect: biological process
Evidence codes: IEA electronic annotation

Genes annotated directly (1):
- PTPN22 (protein tyrosine phosphatase non-receptor type 22): involved in, IEA

GO term: positive regulation of CD8-positive, alpha-beta T cell proliferation
Any process that activates or increases the frequency, rate or extent of CD8-positive, alpha-beta T cell proliferation.
Identifier: GO:2000566
Parent terms: is a positive regulation of alpha-beta T cell proliferation; is a regulation of CD8-positive, alpha-beta T cell proliferation; is a positive regulation of CD8-positive, alpha-beta T cell activation
Regulates: positively regulates CD8-positive, alpha-beta T cell proliferation
